Organism: Homo sapiens
Source: miEAA, GO Annotations indirect mature

microRNAs (526):
hsa-let-7a-5p, hsa-let-7b-5p, hsa-miR-1-3p, hsa-miR-1-5p, hsa-miR-101-3p, hsa-miR-101-5p, hsa-miR-103a-3p, hsa-miR-105-5p, hsa-miR-106a-5p, hsa-miR-106b-5p, hsa-miR-107, hsa-miR-10a-5p, hsa-miR-10b-5p, hsa-miR-1183, hsa-miR-1205, hsa-miR-1206, hsa-miR-122-3p, hsa-miR-122-5p, hsa-miR-1229-3p, hsa-miR-122b-3p, hsa-miR-1238-5p, hsa-miR-124-3p, hsa-miR-1245b-3p, hsa-miR-1249-5p, hsa-miR-1252-3p,
hsa-miR-125a-3p, hsa-miR-125a-5p, hsa-miR-125b-5p, hsa-miR-126-3p, hsa-miR-126-5p, hsa-miR-1260b, hsa-miR-1275, hsa-miR-1276, hsa-miR-1277-5p, hsa-miR-128-3p, hsa-miR-1284, hsa-miR-1285-3p, hsa-miR-1286, hsa-miR-1288-5p, hsa-miR-129-5p, hsa-miR-1292-3p, hsa-miR-1293, hsa-miR-1295b-5p, hsa-miR-1296-3p, hsa-miR-1301-3p, hsa-miR-1302, hsa-miR-1305, hsa-miR-130a-3p, hsa-miR-130b-3p, hsa-miR-130b-5p,
hsa-miR-132-3p, hsa-miR-133a-3p, hsa-miR-133b, hsa-miR-134-5p, hsa-miR-135a-5p, hsa-miR-135b-5p, hsa-miR-137-3p, hsa-miR-138-5p, hsa-miR-140-5p, hsa-miR-141-5p, hsa-miR-144-3p, hsa-miR-145-5p, hsa-miR-1468-3p, hsa-miR-147a, hsa-miR-148a-3p, hsa-miR-148a-5p, hsa-miR-148b-3p, hsa-miR-150-5p, hsa-miR-152-3p, hsa-miR-152-5p, hsa-miR-153-5p, hsa-miR-155-5p, hsa-miR-1587, hsa-miR-15a-5p, hsa-miR-15b-5p,
hsa-miR-16-1-3p, hsa-miR-16-5p, hsa-miR-17-3p, hsa-miR-17-5p, hsa-miR-181a-5p, hsa-miR-181c-3p, hsa-miR-183-5p, hsa-miR-184, hsa-miR-185-3p, hsa-miR-185-5p, hsa-miR-186-3p, hsa-miR-186-5p, hsa-miR-18a-3p, hsa-miR-1912-3p, hsa-miR-192-5p, hsa-miR-194-5p, hsa-miR-195-3p, hsa-miR-195-5p, hsa-miR-196a-3p, hsa-miR-1976, hsa-miR-199a-3p, hsa-miR-199a-5p, hsa-miR-199b-3p, hsa-miR-19a-3p, hsa-miR-19b-3p,
hsa-miR-200b-3p, hsa-miR-200c-3p, hsa-miR-203a-3p, hsa-miR-205-3p, hsa-miR-205-5p, hsa-miR-206, hsa-miR-20a-5p, hsa-miR-20b-5p, hsa-miR-21-3p, hsa-miR-21-5p, hsa-miR-2117, hsa-miR-212-3p, hsa-miR-212-5p, hsa-miR-215-5p, hsa-miR-216b-5p, hsa-miR-218-5p, hsa-miR-221-3p, hsa-miR-222-3p, hsa-miR-222-5p, hsa-miR-2278, hsa-miR-23a-3p, hsa-miR-23b-3p, hsa-miR-24-3p, hsa-miR-25-3p, hsa-miR-26a-5p,
hsa-miR-26b-3p, hsa-miR-26b-5p, hsa-miR-296-3p, hsa-miR-296-5p, hsa-miR-297, hsa-miR-299-3p, hsa-miR-29a-3p, hsa-miR-29b-3p, hsa-miR-29c-3p, hsa-miR-302a-3p, hsa-miR-302a-5p, hsa-miR-302b-3p, hsa-miR-302b-5p, hsa-miR-302c-3p, hsa-miR-302d-3p, hsa-miR-302d-5p, hsa-miR-302e, hsa-miR-3065-3p, hsa-miR-30a-3p, hsa-miR-30a-5p, hsa-miR-30b-5p, hsa-miR-30c-5p, hsa-miR-30d-3p, hsa-miR-30d-5p, hsa-miR-30e-3p,
hsa-miR-30e-5p, hsa-miR-31-5p, hsa-miR-3116, hsa-miR-3117-3p, hsa-miR-3121-5p, hsa-miR-3122, hsa-miR-3126-5p, hsa-miR-3129-5p, hsa-miR-3130-5p, hsa-miR-3135b, hsa-miR-3136-5p, hsa-miR-3140-5p, hsa-miR-3144-5p, hsa-miR-3148, hsa-miR-3153, hsa-miR-3163, hsa-miR-3176, hsa-miR-3179, hsa-miR-3187-3p, hsa-miR-3187-5p, hsa-miR-3190-5p, hsa-miR-3191-3p, hsa-miR-3191-5p, hsa-miR-32-5p, hsa-miR-3202,
hsa-miR-320a-3p, hsa-miR-324-3p, hsa-miR-326, hsa-miR-328-3p, hsa-miR-329-3p, hsa-miR-329-5p, hsa-miR-330-3p, hsa-miR-330-5p, hsa-miR-331-3p, hsa-miR-335-5p, hsa-miR-338-3p, hsa-miR-339-5p, hsa-miR-345-3p, hsa-miR-346, hsa-miR-34a-5p, hsa-miR-34b-3p, hsa-miR-34c-5p, hsa-miR-3529-3p, hsa-miR-361-5p, hsa-miR-362-3p, hsa-miR-3620-5p, hsa-miR-363-3p, hsa-miR-363-5p, hsa-miR-3646, hsa-miR-3652,
hsa-miR-3659, hsa-miR-3662, hsa-miR-367-3p, hsa-miR-3671, hsa-miR-3686, hsa-miR-3689d, hsa-miR-369-3p, hsa-miR-3691-3p, hsa-miR-372-3p, hsa-miR-373-3p, hsa-miR-374a-5p, hsa-miR-374b-3p, hsa-miR-374b-5p, hsa-miR-375-3p, hsa-miR-376a-3p, hsa-miR-376b-3p, hsa-miR-376c-3p, hsa-miR-378a-3p, hsa-miR-378g, hsa-miR-379-3p, hsa-miR-383-3p, hsa-miR-383-5p, hsa-miR-3909, hsa-miR-3913-5p, hsa-miR-3919,
hsa-miR-3922-3p, hsa-miR-3924, hsa-miR-3927-3p, hsa-miR-3935, hsa-miR-3941, hsa-miR-3942-3p, hsa-miR-3945, hsa-miR-3978, hsa-miR-410-3p, hsa-miR-411-3p, hsa-miR-421, hsa-miR-423-3p, hsa-miR-423-5p, hsa-miR-424-5p, hsa-miR-4252, hsa-miR-4253, hsa-miR-4254, hsa-miR-4261, hsa-miR-4263, hsa-miR-4271, hsa-miR-4284, hsa-miR-4288, hsa-miR-429, hsa-miR-4291, hsa-miR-4298,
hsa-miR-4306, hsa-miR-4310, hsa-miR-432-3p, hsa-miR-4421, hsa-miR-4422, hsa-miR-4430, hsa-miR-4436a, hsa-miR-4439, hsa-miR-4447, hsa-miR-4452, hsa-miR-4472, hsa-miR-4477a, hsa-miR-4481, hsa-miR-4482-5p, hsa-miR-4483, hsa-miR-4486, hsa-miR-4492, hsa-miR-4497, hsa-miR-4498, hsa-miR-4505, hsa-miR-450a-1-3p, hsa-miR-4513, hsa-miR-451b, hsa-miR-4524a-5p, hsa-miR-4524b-5p,
hsa-miR-4525, hsa-miR-4527, hsa-miR-4533, hsa-miR-4534, hsa-miR-4639-5p, hsa-miR-4643, hsa-miR-4644, hsa-miR-4648, hsa-miR-4650-5p, hsa-miR-4651, hsa-miR-4652-5p, hsa-miR-4654, hsa-miR-4656, hsa-miR-4659a-3p, hsa-miR-4659b-3p, hsa-miR-466, hsa-miR-4665-5p, hsa-miR-4667-3p, hsa-miR-4668-5p, hsa-miR-4670-3p, hsa-miR-4670-5p, hsa-miR-4675, hsa-miR-4680-3p, hsa-miR-4680-5p, hsa-miR-4683,
hsa-miR-4694-3p, hsa-miR-4709-5p, hsa-miR-4719, hsa-miR-4722-5p, hsa-miR-4723-5p, hsa-miR-4725-3p, hsa-miR-4725-5p, hsa-miR-4727-3p, hsa-miR-4729, hsa-miR-4731-3p, hsa-miR-4731-5p, hsa-miR-4735-5p, hsa-miR-4741, hsa-miR-4745-5p, hsa-miR-4747-5p, hsa-miR-4753-3p, hsa-miR-4756-3p, hsa-miR-4758-5p, hsa-miR-4769-5p, hsa-miR-4773, hsa-miR-4789-3p, hsa-miR-4789-5p, hsa-miR-4793-3p, hsa-miR-4799-5p, hsa-miR-4801,
hsa-miR-4803, hsa-miR-484, hsa-miR-491-5p, hsa-miR-493-5p, hsa-miR-495-3p, hsa-miR-497-5p, hsa-miR-5000-3p, hsa-miR-5001-5p, hsa-miR-5003-3p, hsa-miR-500b-3p, hsa-miR-5010-3p, hsa-miR-5010-5p, hsa-miR-503-5p, hsa-miR-504-3p, hsa-miR-504-5p, hsa-miR-506-5p, hsa-miR-508-5p, hsa-miR-5087, hsa-miR-514a-5p, hsa-miR-5189-5p, hsa-miR-5192, hsa-miR-5193, hsa-miR-5196-5p, hsa-miR-519d-3p, hsa-miR-520a-3p,
hsa-miR-520b-3p, hsa-miR-520c-3p, hsa-miR-520d-3p, hsa-miR-520e-3p, hsa-miR-520g-3p, hsa-miR-520h, hsa-miR-526b-3p, hsa-miR-526b-5p, hsa-miR-541-3p, hsa-miR-545-3p, hsa-miR-548ac, hsa-miR-548ae-3p, hsa-miR-548ah-3p, hsa-miR-548aj-3p, hsa-miR-548am-3p, hsa-miR-548aq-3p, hsa-miR-548bb-3p, hsa-miR-548c-3p, hsa-miR-548d-3p, hsa-miR-548h-3p, hsa-miR-548j-3p, hsa-miR-548p, hsa-miR-548x-3p, hsa-miR-548z, hsa-miR-552-3p,
hsa-miR-5582-3p, hsa-miR-5585-5p, hsa-miR-5589-3p, hsa-miR-562, hsa-miR-567, hsa-miR-568, hsa-miR-5682, hsa-miR-5683, hsa-miR-5688, hsa-miR-5692a, hsa-miR-5692b, hsa-miR-5692c, hsa-miR-5694, hsa-miR-5695, hsa-miR-5697, hsa-miR-5698, hsa-miR-5699-3p, hsa-miR-5700, hsa-miR-576-5p, hsa-miR-577, hsa-miR-5787, hsa-miR-582-5p, hsa-miR-587, hsa-miR-589-3p, hsa-miR-598-5p,
hsa-miR-600, hsa-miR-603, hsa-miR-6069, hsa-miR-607, hsa-miR-6074, hsa-miR-608, hsa-miR-6085, hsa-miR-6089, hsa-miR-612, hsa-miR-6134, hsa-miR-615-3p, hsa-miR-618, hsa-miR-624-3p, hsa-miR-625-5p, hsa-miR-627-3p, hsa-miR-632, hsa-miR-637, hsa-miR-646, hsa-miR-6503-5p, hsa-miR-6504-3p, hsa-miR-651-3p, hsa-miR-6512-3p, hsa-miR-6513-5p, hsa-miR-6515-5p, hsa-miR-654-3p,
hsa-miR-654-5p, hsa-miR-656-3p, hsa-miR-660-3p, hsa-miR-661, hsa-miR-663a, hsa-miR-670-5p, hsa-miR-6720-5p, hsa-miR-6721-5p, hsa-miR-6728-3p, hsa-miR-6730-5p, hsa-miR-6732-5p, hsa-miR-6733-5p, hsa-miR-6735-3p, hsa-miR-6739-5p, hsa-miR-6745, hsa-miR-6748-5p, hsa-miR-675-3p, hsa-miR-6752-5p, hsa-miR-6756-5p, hsa-miR-6758-5p, hsa-miR-6759-5p, hsa-miR-6766-5p, hsa-miR-6769a-5p, hsa-miR-6769b-5p, hsa-miR-6780a-3p,
hsa-miR-6780b-5p, hsa-miR-6793-5p, hsa-miR-6797-5p, hsa-miR-6804-5p, hsa-miR-6810-5p, hsa-miR-6813-5p, hsa-miR-6819-3p, hsa-miR-6822-3p, hsa-miR-6829-5p, hsa-miR-6831-5p, hsa-miR-6835-3p, hsa-miR-6838-5p, hsa-miR-6842-5p, hsa-miR-6844, hsa-miR-6846-3p, hsa-miR-6849-3p, hsa-miR-6851-5p, hsa-miR-6852-3p, hsa-miR-6853-3p, hsa-miR-6855-3p, hsa-miR-6856-5p, hsa-miR-6857-3p, hsa-miR-6860, hsa-miR-6862-5p, hsa-miR-6870-3p,
hsa-miR-6870-5p, hsa-miR-6871-3p, hsa-miR-6873-5p, hsa-miR-6875-5p, hsa-miR-6877-3p, hsa-miR-6880-5p, hsa-miR-6887-3p, hsa-miR-6888-5p, hsa-miR-6894-5p, hsa-miR-7-1-3p, hsa-miR-7-2-3p, hsa-miR-7-5p, hsa-miR-708-3p, hsa-miR-7109-3p, hsa-miR-7110-5p, hsa-miR-7111-5p, hsa-miR-7154-3p, hsa-miR-7157-5p, hsa-miR-718, hsa-miR-744-5p, hsa-miR-759, hsa-miR-762, hsa-miR-764, hsa-miR-765, hsa-miR-766-3p,
hsa-miR-766-5p, hsa-miR-769-5p, hsa-miR-7703, hsa-miR-7847-3p, hsa-miR-802, hsa-miR-8068, hsa-miR-8069, hsa-miR-8077, hsa-miR-8485, hsa-miR-873-5p, hsa-miR-877-3p, hsa-miR-887-5p, hsa-miR-892c-5p, hsa-miR-9-5p, hsa-miR-92a-2-5p, hsa-miR-92a-3p, hsa-miR-92b-3p, hsa-miR-93-3p, hsa-miR-93-5p, hsa-miR-935, hsa-miR-936, hsa-miR-939-3p, hsa-miR-942-3p, hsa-miR-943, hsa-miR-95-5p,
hsa-miR-98-5p

microRNA set: positive regulation of sprouting angiogenesis (GO:1903672)
